positive regulation of ubiquitin-dependent endocytosis
Rattus norvegicus, Gene Ontology annotations

Any process that activates or increases the frequency, rate or extent of ubiquitin-dependent endocytosis.

Identifier: GO:2000397
Synonyms: positive regulation of ubiquitin-mediated endocytosis
Parent terms: is a positive regulation of endocytosis; is a positive regulation of protein transport; is a regulation of ubiquitin-dependent endocytosis
Regulates: positively regulates ubiquitin-dependent endocytosis
Aspect: biological process
Evidence codes: IEA electronic annotation; ISO sequence orthology

Genes annotated directly (2):
- Vps28 (VPS28 subunit of ESCRT-I): involved in, IEA; ISO
- Tsg101 (tumor susceptibility 101): involved in, ISO
